Compound: terbinafine
Species: Homo sapiens
Database: DSigDB
Evidence: approved drug, PubChem bioassay activity

Targets (4):
- ADRA2A (adrenoceptor alpha 2A): IC50 5.7029 uM
- CYP2D6 (cytochrome P450 family 2 subfamily D member 6 (gene/pseudogene)): IC50 0.2 uM
- SLC6A2 (solute carrier family 6 member 2): IC50 4.1295 uM
- SIGMAR1 (sigma receptor chaperone 1): IC50 0.5602 uM
